GO term: metallocarboxypeptidase activity
Species: Escherichia coli K-12
Database: Gene Ontology annotations
Description: Catalysis of the hydrolysis of a single C-terminal amino acid residue from a polypeptide chain by a mechanism in which water acts as a nucleophile, one or two metal ions hold the water molecule in place, and charged amino acid side chains are ligands for the metal ions.
Identifier: GO:0004181
Parent terms: is a carboxypeptidase activity; is a metalloexopeptidase activity
Child terms with annotated genes: zinc D-Ala-D-Ala carboxypeptidase activity (1); murein tripeptide carboxypeptidase activity (1)
Aspect: molecular function
Evidence codes: IEA electronic annotation

Genes annotated directly (1):
- mpaA (murein tripeptide amidase A): enables, IEA

Further genes annotated to more specific terms (1):
- ddpX (D-alanyl-D-alanine dipeptidase)
